Relations of Homo sapiens TSEN34 in MSigDB transcription factor motif sets, through Pathway Commons

TSEN34 has its expression controlled by SP1.